Bicornuate uterus
Homo sapiens, Enrichr library DisGeNET

Set type: genes associated with a disease
Resource: https://www.disgenet.org

Genes (16):
CCNQ, DHCR7, ESCO2, FRAS1, FREM2, GRIP1, HOXA13, ITGA8, MNX1, PAX2, RARB, RET, SETBP1, SF3B4, STRA6, TNXB
